glutamate receptor binding
Homo sapiens, Harmonizome dataset GO Molecular Function Annotations 2023

Interacting selectively and non-covalently with a glutamate receptor. (Gene Ontology, GO_0035254)

Link: http://amigo.geneontology.org/amigo/term/GO:0035254
Set type: molecular function
Association: gene-molecular function associations from curated gene annotations
Measurement: association by literature curation

Genes (19):
- SHANK3 (SH3 and multiple ankyrin repeat domains 3)
- SHANK1 (SH3 and multiple ankyrin repeat domains 1)
- NSF (N-ethylmaleimide sensitive factor, vesicle fusing ATPase)
- SHANK2 (SH3 and multiple ankyrin repeat domains 2)
- HIP1 (huntingtin interacting protein 1)
- DLG4 (discs large MAGUK scaffold protein 4)
- HOMER3 (homer scaffold protein 3)
- GNAS (GNAS complex locus)
- SHISA6 (shisa family member 6)
- CAMK2A (calcium/calmodulin dependent protein kinase II alpha)
- SYNDIG1 (synapse differentiation inducing 1)
- SHISA7 (shisa family member 7)
- HOMER1 (homer scaffold protein 1)
- AKAP5 (A-kinase anchoring protein 5)
- NETO2 (neuropilin and tolloid like 2)
- NETO1 (neuropilin and tolloid like 1)
- SQSTM1 (sequestosome 1)
- IGSF11 (immunoglobulin superfamily member 11)
- HOMER2 (homer scaffold protein 2)
